Transcription factor: Kmt2b (lysine (K)-specific methyltransferase 2B) (part 2 of 5)
Species: Mus musculus
Database: TFLink, small- and large-scale evidence

Targets, continued:
Enpep, Insr, Mchr1, Gm28044, Tab1, Tns3, Sult2b1, Acss3, Ehbp1l1, Ciart, Thnsl2, Ubxn2a, Snip1, Nav3, Uqcrc1, Larp6, Mios, Fam107a, Gm3336, Sms, Timm8b, Triobp, Elmod2, Gorab, Cdc14b,
Napg, Katnb1, Gng3, Man2b2, Mal2, D630039A03Rik, Phf13, Ldlr, Arl8b, Etv4, Dmxl1, Slc52a3, Zfp318, Tmem217, Pemt, Usp38, Prss38, Il1rapl2, Meiosin, Chic1, Snx5, Zkscan4, Vat1, Plpp6, Pkmyt1,
Rab17, Me1, Srrt, Safb2, Pdlim7, Ccnb3, Rmdn1, Krt14, Mmp15, En2, Ankrd63, Map3k6, Dhx38, Vamp8, Txndc11, Hadhb, Cyp2t4, Zfp280d, Tex9, Mkln1, Yeats4, Lum, Irf7, Bloc1s4, Ddit4,
Dgka, Ltc4s, Emx1, Glis3, Krtap4-25, Ptbp3, Plp2, Laptm5, Mtfmt, Scrt1, Pcdhga6, Tmem33, Ctxn1, Spcs2, Scnm1, Tmem9, Clec16a, Hoxa6, Galnt10, Klhl5, Tifa, Comp, Plekhb2, Cd164l2, Mpped1,
Dact1, Zfas1, Entpd5, Pdcd5, S100a1, Oxct2a, Cdc42ep1, Nsun4, Ctbp2, Trappc2l, Tmem161b, Csf2ra, Ankrd10, Ndufb3, Pon3, Pik3cb, Spats2, Dnajb5, Cwf19l1, Prkg1, Ltf, Xrcc2, Psma7, Tmem167b, Dhx58,
Slc29a1, Commd7, Pnpla1, Phax, Fbln2, Dlgap1, Tmem200a, Sox8, Crygd, Wwp2, Snrnp25, Slc44a4, Gxylt2, Hhipl2, Rab13, Vsig10, Sdc4, Lepr, Insig2, Stag3, Dmrtc2, Tbx4, Ctse, Trim13, Spcs1,
Hspa12a, Tmem132b, Ormdl3, Hras, Gabrq, Tmed4, Frrs1, Tsc22d1, Akr7a5, AI987944, Gmfb, Mis18a, Abcc2, Cntfr, Pi4k2b, Klf5, Dgkq, Tnrc6b, Eef2, Ten1, Stk3, Tmem139, Gstm4, Sstr1, Ankib1,
Dhrs11, Apbb1, P2rx3, Ercc2, Sh3bgrl2, Scarb2, Adap1, Syne4, Herpud2, Dram2, Gtf2f1, Sfxn1, Lyrm1, Mvd, Rnf149, Ccdc66, Rgs17, Pkig, Prkar2b, Ddx11, Slc35e4, Plekha7, D030025P21Rik, Gdap1, Vcan,
Lctl, Zfp663, Nop10, Calr3, Mfsd1, Bcl11a, Pcdha10, Sun1, Zfp423, Clmp, Dnajc15, Sars1, Cog8, Snx3, Coro1a, Mkks, Dnm1, Cyfip1, Eri3, Ddx51, Cdk10, Bdh2, Sdhaf3, Casr, Cmtm3,
Mfap5, Nos1ap, Fhl2, Paxbp1, Mocs3, Tm9sf4, Ifi207, Papss2, Bpnt1, Cdc25a, Ap2a1, Slc12a7, Aloxe3, Tmod1, Ssbp2, Spa17, Ccno, Rora, Large1, Ascc1, Chst3, Med1, Ccdc90b, Efcab12, Sstr2,
Tmem208, Sf3a2, Gimap6, Edf1, Cnep1r1, Camk2n2, H2-T25, Mphosph10, Clasp1, Simc1, Drp2, Ptprs, Meis1, Zfp292, Mettl21c, Mrps21, Miip, Sdr9c7, Hibadh, Gdf3, Tmem269, Sh2d2a, Cnpy2, Mgmt, Hivep3,
Fam222a, Arhgap8, Crebzf, Poldip2, Senp7, Zdhhc17, Rasa3, Tmcc3, Zfp459, Myb, Rusc2, Sprr2k, Pi4ka, Nmb, Tacr3, Rsph9, Sdf2l1, Dnah10, Gm11627, Pcyt2, Smad2, Sting1, Kcnj3, Prelid3b, Rapgef1,
Mustn1, Atg9b, Fam91a1, Tspear, Gm5089, Cers6, Zfp943, Shld2, Zbtb49, Nfasc, Plppr2, Mier2, Lrrc8b, Ttc17, Lima1, Bmp2k, Morn2, Dcaf12l2, Klf9, Arpc5l, Ppm1a, Hdac4, Phkg2, Polh, Mettl4,
Tvp23a, Cxcl2, Foxl3, Cercam, Ccnh, Abtb2, Pdgfa, Tmed6, Maf1, Armh4, Clps, Mybpc1, Gpc4, Sumo2, AW554918, Trpm4, Eps8l2, Cox7a2, Cox5b-ps, H2ac8, Mtpap, Usp47, Ddc, Zfp365, Tfeb,
Cfap20dc, Rcc1l, Txnip, Alkal2, Hddc3, Hcfc1r1, Zfp946, Bahcc1, Dock2, Heg1, Onecut1, Popdc1, Stx12, Pcdhb4, Cd3e, Stxbp4, Dmbx1, Fam3c, Tnfrsf12a, Epha7, Exo5, Dcp1a, Tmem131l, Rnf19b, Adra1d,
Pbx1, Tbx1, Echdc2, Top2a, 4921504E06Rik, Ica1l, Rbmx, Ddx52, Trim6, Chd1l, Mcam, Slc60a2a, Mcmbp, Hpse, Slc67a2, Mrpl16, Rbm10, Ier5l, Slc39a14, Anxa8, Scfd1, Rps9, Sync, Skp1, Dut,
Retsat, Arhgef2, Tmem88, Ttc13, Tepsin, Adgrg1, Nudt6, Eif3c, Smurf1, Zfp738, Rhobtb3, Ewsr1, Zfp746, Gm6034, Tmt1a, Rbpj, Hoxa1, Mypn, Pdx1, Tmsb15l, Mpv17l2, Nsd1, Adgrl1, Zfp326, Lancl1,
Creg1, Rspry1, Rplp2, Serinc3, Trmt9b, Zbtb34, Polr2i, Col6a1, Ddx42, Tm4sf5, Slc25a42, Gspt2, Cdc5l, Mapk8ip3, Dip2b, S1pr2, Ehd3, Ogfod1, Ptrh2, Cln6, Xrn2, Itgav, Mmp17, Tmem222, Sptbn1,
Ercc1, Snx13, Prrg2, Rps6kl1, Serpina3n, Usp49, Ythdc1, Sun2, Zer1, Sh3glb1, Nudt17, Cd274, Vpreb1a, Foxn4, Ctxn2, Agxt, Ticrr, Ankrd23, Fgf4, Fam135b, Ift140, Farp1, Psmg1, Rem1, Acvr1,
Thbs1, Gcgr, Wnt5b, Epb42, Bcl2l14, Asap1, 4921508M14Rik, Mrps16, Mfsd2a, Rap1b, Fhl4, Cep290, Dph5, Pgrmc2, Kynu, Rad17, Sbno2, Rer1, Nfyb, Med27, Atp5f1d, Hscb, Ppm1d, H6pd, Tnfsf18,
Gstt1, Pou4f2, Itpa, Zfp157, Xpr1, Egln1, Nfs1, Scpep1, Zfp418, Hspa9, Ust, Fahd1, Mcm3ap, Kcnn1, Adamtsl3, Gbgt1, Ddi2, Lrat, Ppil4, Hspe1, Rps15a, Amer1, Nedd4, Gpr158, Tmem8b,
H2ac1, Natd1, Ptpn6, Vps72, Hoxb2, Mettl15, Cycs, Smagp, Hnf1a, Kmt2d, Ist1, Ccdc61, Cirsr, Tlcd2, Nsmce2, Chit1, Ubiad1, Phf21b, Vps25, Hsd17b2, Sema7a, Proz, Trim12c, Vps13a, Tmppe,
2610042L04Rik, Fyn, Stab1, Insl3, Tes, Csnk1d, Tfcp2, Galp, Kazn, Rps6ka3, Hjurp, Mvb12a, Proser2, Tmem154, Gli3, Zfp800, Mogat1, Xbp1, Nol11, Eef1a2, Klhl35, Acad8, Mrps6, Galk2, Lrp8,
Slc44a1, Parp8, Ehmt2, Tpx2, Pard3b, Sfxn3, Rnf157, Gpbp1l1, Unc79, Gpd1l, Atp6v1c1, Msh2, Cpne1, Treml2, Cyp4b1, Lrp1b, Slc16a3, Sf3b1, Atl3, Syne2, Aco2, Gprc5a, Zfp39, Tlcd3b, 2310057M21Rik,
Mylk3, Cbfa2t3, Lxn, Gpm6b, Dpf2, Snx6, Pitpnm2, Ccs, Unc5cl, Tjp3, Zfp369, Gmpr2, Obi1, Fam221b, Cxxc5, Asns, Lmf1, Cwc15, Saxo6, Sirt6, Ppp2r5e, Ccdc63, Klhl15, Gbf1, Fkrp,
Arpc2, Rbm4b, Plekhg3, Gm20458, Pla2g2c, Cope, Gm3625, Shox2, Epb41l3, Tpra1, Gas1, Gal3st4, Vsig8, Rcc1, Eps8l1, Tbl1x, Serinc2, Sult4a1, Lsr, Plekhj1, Ilrun, Mef2b, Disp3, Plvap, Ptpn4,
Ankrd24, Trabd2b, Mri1, Med14, Dlc1, Adamts19, Clcc1, Hacd1, Depdc1a, Dleu7, Mmp2, Enpp3, Rbp7, Gm10308, Pld5, Ecd, Arl6ip4, Prpf31, Zfp24, Kctd13, Sh3bgrl, Dpy19l4, Ern1, Aknad1, Smc4,
Has2, Ttc16, Prpsap1, Slc36a2, Rps16, Shank2, Shank3, Rbks, Bag4, Tmem135, Dmpk, Phlpp1, B4galt4, 1700029H14Rik, Rpn2, Arhgdig, Ppan, Ublcp1, Zfp628, Adgre1, Arhgef18, Dcaf4, Mgat5b, Erc1, Prkg2,
Nup35, Dis3, Cmss1, Slc25a19, Aamp, Rit1, Mkrn3, Ildr2, Ptgis, Zc3h14, Pcdhgb2, Alad, Clvs1, Slc7a15, Dap3, Nnt, Gtf3c6, Letm1, Atg16l2, Mettl1, Ext2, Guf1, Cdin1, Gm10645, Zfp941,
Tafa4, Necap1, Jkamp, Tle2, Tbp, Dmac1, Akirin1, Pcdhgb4, Abcb8, Igfbp6, Col4a3, Tspan15, Golga7b, Cpne8, Gtpbp4, Gm21411, Gm43302, Slc30a6, Necab2, Vstm2b, Chd9, Agl, Derl2, Csf3r, Mrto4,
Tekt1, Exosc4, Nod2, Ezh1, Prr11, P4htm, Ift81, Unc13b, Fastk, Lmo3, Sc5d, Ell, Sertad4, Rnls, Zcchc13, Rnf212, Mvb12b, Cdc42ep2, Reps1, Ankrd13a, Ogfrl1, Dcun1d3, Tdp2, Zfp62, Tax1bp3,
Zfp286, Furin, Krt42, Kremen2, Shisa7, Med10, Thap12, Chrdl2, Xirp1, Cys1, Selenos, A930033H14Rik, Ccz1, Klhl8, Gabre, Hif1a, Bcl6b, Dpp3, Pithd1, Utp4, Rpl24, Magt1, 4933407L21Rik, Polr3f, Hgh1,
Gnai1, Abhd10, Kcnk6, Zfp81, Mtnr1b, Cox11, Sncaip, Timm44, Sdk2, Tmem120a, Ino80c, Bcorl1, Gria3, Kctd17, Ginm1, Rwdd1, Slc16a5, Mllt11, Ociad2, Asic3, Pxdc1, Specc1l, Diaph1, Cdk5rap1, Zfp524,
Stard7, Snai1, Pdcl, Dync1h1, Vstm2a, Megf9, Spata13, Lrtm2, Tmem35b, Kbtbd7, Cabin1, Mccc1, Txndc15, Rcl1, Slc30a2, Trip12, Naa40, Cryzl1, Serpina3i, D430041D05Rik, Rnf208, Smyd4, Mex3d, Bcr, Acot4,
Rbbp9, Eea1, Grik5, Ngdn, Cmpk2, Mterf3, Taf8, Cux2, Ccdc191, Lyrm4, Bst2, Usp53, Fastkd1, Lama4, Ttc4, Spata6l, Snx1, Zfp51, Nxt1, B4galnt4, Abcc4, Map4k5, Lhx6, Limd2, Ppig,
Mroh5, Spty2d1, Ndufb2, Sgms2, 2510039O18Rik, Lrrc71, Ube4a, Pik3c2a, Mixl1, Cep85, Ank2, Tspan14, Daw1, Ids, Tatdn1, Lgmn, Haus7, Ccp110, Lrrc74b, Kif24, Tmc3, Scg5, Mfap4, Slco2a1, Tzmp1,
Pax5, Gbx2, Gpr63, Tut4, Smim7, Intu, Ccn4, Zdhhc8, Glo1, Nav1, Ankrd12, Nosip, Inpp5a, Nectin1, Fndc4, Tnfrsf11b, Alox12e, Npm1, Gmeb1, Bin1, Mat2a, L3mbtl1, Cfh, Emx2, Ndufaf7,
Dvl3, Xkr7, Lgr5, Arih1, Tmem167, Ess2, Casp9, Frmd8, Panx3, Slc39a1, Arg2, Creb5, 2700049A03Rik, Psmd6, Sox13, Snapc3, Scaf1, Stx6, Mamstr, Psenen, Diaph3, Nacc1, D930048N14Rik, Tymp, Gadd45a,
Mrpl49, Hoxd1, Chtf8, Uqcrb, Tsr2, Elfn1, Echdc1, Ankmy2, Mical1, C2cd2l, Lmnb1, Rnf181, Polm, Bsdc1, Hecw2, Unc13d, F5, Bhlha15, Lnx1, Penk, Card6, Rbm24, Rundc1, Nkx1-2, Mfng,
Fbxo28, Usp33, D8Ertd738e, Esrrb, Zfp334, Elac1, Traf7, Smyd2, Chsy1, Chmp6, Rbck1, Zfp362, Thada, Il31, Inpp5e, Gins4, Numa1, Tinf2, Il17rb, Vcpkmt, Chmp4b, Calm2, Trappc5, Zfp935, Fbxl16,
Map2k3, Gm5468, Pde4a, Foxe3, Rab20, Ficd, Sfswap, Slc35b4, Psmb4, Usp28, Retreg1, Tnip2, Eif2ak4, Fbf1, Pars2, Il34, Mob1a, Tubgcp5, Slc34a2, Pfdn1, Nkx2-2, Prkaa2, Prkag1, Atxn7l3b, Ubox5,
Iqce, Psmd8, Lrrc4c, Caps2, Zfp160, Mtmr7, Oaz1, Dhdds, Rnf187, Rev3l, Ttc7b, Prrx2, Carmil3, Ik, Atpaf1, Ptprt, Vsnl1, Phactr3, Gatd1, 6030469F06Rik, Cep70, Plekha1, Rab42, Ntn5, Derl1,
Smcr8, Mysm1, Gys2, Gcc1, Dhx32, Parp4, Prodh2, Ypel4, Sorbs2, P2rx1, Utp23, Mfsd8, Bloc1s5, Ywhah, Tubb6, Pcgf3, Lrrd1, Srebf1, Tph2, Septin12, Lrrc73, Stat3, Use1, Garin5a, Csnk1g1,
Wdr72, Jup, Fus, Slc6a3, Pde6d, Cplane2, Hand1, Cetn3, Tmem144, Tmem263, Tnfaip8l3, Gm10190, Ccng1, Acbd5, Gemin8, Csnk2a1, Dusp12, Dbp, Dscaml1, Pou6f1, Rln3, Ankrd9, Cenpc1, Zfp639, Rbm33,
Rgs22, Paqr9, Abcf3, Gprin3, Tpr, Mak16, Tmem54, Vsir, Dnaaf5, Olfm3, Katna1, Odr4, Gpr162, Gm21974, Epc2, Mboat1, Cyp2j13, Sesn2, Dtd2, Rnf224, Rin2, Card9, Llgl2, Dpy19l3, Dscam,
Strbp, Gpr83, Inf2, Usp34, Plekhg2, Slc35g2, Fam234a, Rhbdf1, Elapor2, Gid8, Nr1d1, Supt3, Tnip1, Lhfpl4, Hoxb9, Prl8a9, Cfl1, Prps1l3, Tsen2, Helq, Spef1l, Htra1, Gap43, Slc16a4, Exoc5,
Herc2, Rbm3, Slfn9, Sh2d6, Galntl5, Dkc1, Foxi2, Rrm2, Elovl4, Commd6, Adamts12, Anapc4, Ncln, Dennd4c, Fbxl17, Cfap57, Bhlhb9, Rtn1, Kcnd3, Tgfbr1, Faim, Gsr, Lypd4, Fbxw4, Sart1,
Golim4, Trbv12-1, Necap2, Ap5z1, Henmt1, Cdh23, Tmem38b, Trim23, Rnf121, Pcp4l1, Slc27a1, Tmem217b, Nsl1, Stk16, Pbxip1, Trpm1, Sirt3, Acacb, Parp10, Crybb1, Emp1, Elf3, Ube2e2, Nuf2, Ormdl1,
Rnf125, Rnf126, Itgb3bp, Col6a3, Gzf1, Ccdc17, Hs3st4, Pstpip1, Exoc1, Rrs1, Terf2, H3-3a, Ddit3, Trps1, Mettl2, Orai2, Usp12, Bid, Ror2, Fam174a, Eef1akmt2, Eme2, Pag1, Ncbp1, Rsl1,
Clk4, Edrf1, Arid5a, Atp6ap1, Paqr4, Acat1, Dync1i1, Zfp729a, Ankrd61, Tmem121b, Gtpbp2, Ulbp1, Kctd19, Kirrel1, Selenoh, Anp32a, Sulf2, Tmprss13, Fbp2, Nqo1, Nt5dc2, Arfip2, Dennd6a, Prr23a3, Ctsg,
Ifi27, Tssc4, Sec13, Slc25a21, Sh2b1, Irx4, Fastkd5, Prrg1, Bhmt2, Selenof, Tuft1, Tmed8, Arxes1, Tmem50a, Syvn1, Rnf130, Pym1, Phactr4, Nfkbil1, Il2ra, Fhdc1, Ankrd28, Abca8b, Wdr46, Pkdcc,
Zrsr2-ps1, Hunk, Mtnd3, Bud13, Angel1, Dlx3, Trp53inp1, Map4k4, Fcmr, Taf15, Or11m3, Zfp687, Plrg1, Ccdc68, Ptpn12, Hmgcs1, Arf3, Sapcd1, Slc25a46, Uncx, Tesc, Anln, Yipf3, Gm6899, Reln,
Myo7a, Gm14393, Pnma8b, Tmed5, Kdm5a, Zfp593, Prkcsh, Prkd3, Fam107b, Ak9, Ldb2, Tlcd4, Idh1, Eipr1, Hivep1, Clk2, Dynlt4, Gm11116, Serpine1, Arhgap24, Eefsec, Nrbp2, Cryba2, Prkce, Arid1b,
Psmd7, Nr2f6, Serpinb8, Nek7, Prdm5, Nudt14, Boc, Ctbs, Cdpf1, Rhobtb2, Ndufa3, Pcdhga9, Rnf31, Setd3, Anapc7, Lpo, Hoxc12, Acsl6, Adamts7, Slc7a6os, Slc18a2, Ints7, Blcap, Krt19, Zbtb4,
Pold4, Nr2c1, Nub1, Mks1, Rbm45, Fhad1, Trip10, Amot, Optc, Apoc2, Zfp850, Foxq1, Eva1a, Slc12a4, Zbtb45, Zeb2, Elmod3, Padi2, Iars2, Coa5, Sqstm1, Smg5, Skida1, Nap1l1, Wnt2,
Psmb8, Sprn, Babam2, Mrgpre, Ocln, Ier3ip1, Hectd3, Taf7l, Pom121, Stard6, Fbxo16, Tmem223, Kcna2, Eif3m, Pik3r1, Orm2, Tex264, Ift70b, Zfp273, Foxk2, Cnksr1, Gpr176, Zfp174, Mrpl20, Bach2,
Slc6a8, Dipk2a, Zfp367, Creb3l1, Sytl1, Kcnk5, Dnpep, Bbs1, Ap4m1, Mtx3, Zscan26, Ubap2l, Atxn7l3, Nkain1, Fbxw9, Purb, Cacng4, Pcp4, Cox8b, Enkd1, Grwd1, Anxa9, Mllt3, Lynx1, Gtf2e1,
Sass6, Catsper2, Tusc1, Slc2a1, Trappc3, Hoxa2, Nudt21, Tnfaip8l1, Lonrf2, Zfp518a, Mapk1ip1l, Zfp36l1, Gnb1l, Gabbr1, Rwdd4a, Cemip2, Zcchc8, Zfp820, Sult1a1, Hmgb3, Gm3604, Klhl20, Dalrd3, Dpysl4, BC034090,
Lnpk, Dnajc5, Pigc, Mims1, Med28, Fgf3, Zfp595, Prkcz, Arrdc4, Wnt8a, Sema4f, Dsg2, Tmem11, Ubxn2b, Cfap300, Crbn, Ccdc182, Galnt1, Cnbp, Arf1, Riok2, C1galt1c1, Stk33, Fancd2, Metap2,
Zfp414, Prmt9, Prep, Ifnar1, Tcf7l2, Cmas, Rrm1, Dnttip1, Krt36, Atp5mj, Ciao3, P4hb, Cdkl3, Irx6, Grm6, Krt86, Gipc3, Slc3a2, Syngr2, Ezr, Gk, Trmt13, Dclk3, Cisd2, Wdr5,
Icam1, Grid1, Phf10, Parp2, Crnkl1, Mrpl24, B3galnt2, Ythdf2, Chrac1, Slc18b1, Nxf2, Shd, Syt15, Fam241b, Pgap6, Bend4, Or1o3, Pced1a, Tnrc6c, Tmbim1, Pxmp4, Obox5, Sgpl1, Cpsf4, Rfxank,
Slc7a11, Arhgef11, Asb10, Slc68a2, Taok1, Ift88, Pgr, Fam120a, Tmem116, Glipr1l1, Vps26b, Bnipl, Hsdl2, Rps27a, Polrmt, Svip, Rap2c, Antxr2, Brms1l, Smim5, Zfp871, Tbc1d8b, Stub1, Adtrp, Arrdc3,
Lrrc59, Kctd1, Fzd8, Ofd1, Eif4b, Rhbdd3, Prmt2, Armc2, Acp3, Slc12a2, Zfp882, Map3k20, Mcmdc2, Zc3h15, Rbpms, Fadd, Slc22a17, Nubpl, Brox, Dclre1a, Lage3, Spout1, Kcng3, Slc25a20, Gypc,
Slc35e2, Otud6a, Ttc39c, Med7, Rhbdl1, Tamalin, Pex19, Slc25a2, 4833439L19Rik, Gdf15, Fcor, Ogt, Ddx19a, Uba52, Rnf114, Espn, Sox7, S100a8, Trmt112, Srsf2, Nr1d2, Zfp91, Pef1, Tpm3, Tmem108,
Stk35, Zfp827, Slc13a2, Gprasp3, Atxn3, St8sia4, Gtf2i, Dhx37, Nol7, Poglut3, Kptn, Sh3pxd2a, Npffr2, Traj23, Des, Ccnl2, Mxd3, Nr2e1, Tor1a, Mxra7, Zic5, Psmd11, Lrrtm3, Gcnt7, Capza1,
Galnt6, Slco2b1, Dnajb12, Ptprf, Fam117b, Ccn2, H2-T24, Bmf, Cytl1, Grin1, Pagr1b, Hnrnpm, Zfp772, Cav1, Abl1, Slc37a3, Gdi2, Cobll1, Klhl33, Mmrn2, 9530068E07Rik, Timcc, Lrrn3, D330020A13Rik, Mx2,
Mns1, Psmd10, Dsp, Gpr19, Mapk12, Kat2b, Macroh2a2, Jam3, Mlkl, Mcur1, Sec22c, Gemin5, Cul5, Fgfbp1, Kdm2b, 2610318N02Rik, Cdc20, Niban3, Usb1, Atg4c, Adcy9, Tnfrsf1b, Fdx2, Trp53bp2, Rab27b,
Pla2g15, Lrba, Trim24, Zfp667, Syna, Kctd20, Mtr, Sypl2, Wdr17, Rnase4, Lpar2, Peli2, Faf1, Hmgxb3, Zbtb7a, Procr, Prmt5, Pfdn4, Hoxb4, Cdc42se2, Grm3, Gng5, Jun, Gyg1, Zpr1,
Gon4l, Hipk1, Cdr2l, Epha3, Cdc7, Dnajc25, Tmtc2, Abhd14a, Aip, Zfp790, Ssu72, Samd9l, Elf5, Trp53bp1, Ccn3, Ube2v2, Cenpe, Wnt2b, Zfp189, Phgdh, Mmachc, D17H6S53E, Eaf1, Impa1, Ticam2,
Rpl39, Chi3l1, Rprm, Ep300, Ank3, Tex15, Rnaseh2b, Mpdz, Phf3, Phf8, Gm9958, Sh3gl3, Scgb1c1, Rps18, Cd164, Samd1, Gpr20, Dhrs3, Dqx1, Gem, Cox19, Arpc5, Lgr6, Tekt5, Wdr95,
Maea, Trap1a, Mcfd2, Zbtb12, Grm7, Ctr9, Camk2d, Cd82, Tub, Zfp706, Srprb, Mob4, Yipf2, Lman1, Dhx36, Tk2, Smndc1, Amigo2, Cep41, Ggcx, Zfp455, Irak1bp1, Pcdha11, Unc5d, Golph3l,
Ankrd13d, Pitrm1, Zbtb7b, Pml, Zyg11a, Stx1a, Acadsb, Cox6b1, Fam161a, Gm9949, Ring1, Ankmy1, Fnbp4, Hoxa9, Zdhhc7, Mgarp, Epas1, Crtac1, Ubl7, Rnf26rt, Uros, Ift57, Pfdn6, Mrps18b, Jdp2,
Uqcc3, Hbs1l, Cfap46, Vasp, Cped1, Zbed4, Gphr, Meig1, Slain2, Mrpl18, Plcd4, Ptges3, Dennd11, Eef1g, Gm10644, Cplane1, Klhdc2, Cldn6, Epb41l5, Ereg, Grep1, Ovca2, Hspa4, Polr2h, Entrep1,
Cryl1, Desi1, Tra2b, Spryd4, Gm28539, Plin5, Eftud2, Mgat1, Tdrd7, Uqcrh, Itga3, Mettl6, Tmem43, Fhip2a, Mrpl30, Trf, Zfp239, Zfp622, Ptcd1, Sycp2l, Spc25, Ankrd34b, Rtl6, Tom1l2, Stk17b,
Coq2, Atf4, Nxf1, Agap2, Rmi1, Gstm2, Tmem237, Mas1, Sh3rf2, Tnks, Lgals12, Lonrf1, Borcs6, Abca5, Copz2, Vwa5a, Htr1b, Camkmt, Klf7, Zcchc9, Cpsf7, Fmnl1, Pde5a, Acot13, Tmem117,
Clec3b, Rnf182, Prpf38a, Snw1, Nrn1, Uqcc5, Cgref1, Pjvk, Acvr2b, Wnt9a, Dpp9, Hvcn1, Ndnf, Nckap1l, Cfap44, Tmem45a, Isg15, Gm15557, Hcn3, Slc37a4, Krt7, Coa8, Sh3bp5, Tm7sf3, Nlrc5,
Hsd17b11, Gfod1, Foxl1, Tent5d, Pdp2, Vps33b, Trp53inp2, Tmem177, Lrrc8e, Fis1, Fut8, Rfx8, Nlrp3, Wnt1, Arpc4, Pak2, Ctnna2, Mei1, Zfp526, Gna15, Zfp64, Psen1, Ephb6, Rdm1, Taok2,
Lhx1, Snd1, H2ac21, Zfp1003, Cggbp1, Tspyl3, Fkbp5, Lpp, Isyna1, Dennd4b, Prdm9, Mtnd6, C1qtnf12, Arhgap30, Epha6, Wrap53, Tesk1, Cartpt, Dlg2, Pcdhga2, Arl5a, U2surp, Apoc3, Kif11, Pcdhga3,
Xkr8, Fgf15, Acap3, Agk, Dact2, Fap, Mmp24, Lzts1, Macrod2, Bfar, Itm2c, Trnau1ap, Asb3, Tsfm, Polr1g, Ptpn1, Neu3, Plag1, Pawr, Trappc6b, Pfn3, Hsph1, Slc16a6, Rasl12, Gabra2,
Tbca, Ap2s1, Zbtb5, Rpl30, Tssk2, E2f3, Cs, Hspa5, Vsx1, Rab11a, Dedd, Pxdn, Lsm7, Plekha2, Lonp1, Zfp341, Ccdc33, Zfp28, Rwdd2b, Lrrc75a, Gas2l3, Amz1, Shroom4, Josd2, 4933428G20Rik,
Coq5, Ins2, Zbtb8b, Luc7l2, Alkbh3, Kif15, Zfp503, Sema3g, Zfp777, Zmat3, Mrpl38, Prrg4, Anks3, Dynlrb1, Art4, Eif4a1, Grhpr, Skic2, Cry1, Yif1b, Cdkn3, Fam120c, Actr3b, Proca1, Man2a1,
Unc45b, Cd6, Kantr, Phb1, Ap1m2, Stxbp2, Arhgef6, Crk, Ippk, Mical3, Eddm13, Ncoa2, Gpr179, Lrfn3, Hs6st3, Adora1, Scrn2, Ikbke, Pcgf2, Tex2, Snrnp35, Pcdh18, Stard3, Sirpa, Plekhg1,
Nfatc2ip, Qrsl1, Hnrnpdl, Ddx21, Dnaaf2, Podxl, Abcg2, Usf3, Ecel1, Cttn, Abcg3, Pcmt1, Cyp2r1, Tomm5, Gm28053, Bsx, Dhx8, Mmd, Glra2, Sugp1, Robo4, Negr1, Abcg8, Ahcy, Eif1ad,
Chrna3, Dbr1, Pdik1l, Clcn7, Cd1d2, Zscan25, Smpd4, Jpt1, Arl6ip1, Scml2, Zfp970, Kank4, Olfml2a, Xrcc6, D630044L22Rik, Klhl24, Sntb2, Cdkl4, Prlr, Cage1, Sox17, Pstk, Klk10, Alcam, Galr1,
Ush1c, Rassf2, Fbn1, Npas1, Ppt1, Myrf, Patl2, Rhot1, Ubtd1, Slc25a23, Lhfpl5, Atp5me, Rbm43, Gck, Armcx6, Aqp3, Rnf25, Fndc10, Exo1, Ntmt1, Stmn1, Ghsr, Fgf23, Nipal2, Zfp84,
Myl9, Fam167a, Cyhr1, Myh10, Klrg2, Crtc2, Syt16, Ubr5, Alpl, Gcat, Arl10, Pcdh7, Tbr1, Tent4a, Erbin, Pitpna, Hspa2, Fmc1, Drc5, Trbj2-7, Drc12, Nol3, Dennd2a, Lrrc38, Ctu2,
Vldlr, Osm, N4bp2l2, Cdkal1, Chd6, Tecpr2, Pnp, Rarres2, Eme1, Uaca, Ankhd1, Ncoa5, Top6bl, Kat5, Vegfa, Pear1, Aoc3, Zfp229, Ift46, Mindy2, Senp1, Net1, Zc3h12c, Fev, Misp3,
Med16, Dda1, Fam135a, Gm4861, Ndufa12, Fam110c, Otop3, Tmem182, Crip1, Secisbp2l, Cnnm3, Mtnd5, Ppp1r27, Htra2, Sec16a, Gm5111, Mrps18a, Wwtr1, Kcnq5, Gan, Sanbr, Map2k4, Ddx43, St3gal5, Nedd4l,
Smc3, Cenpm, Sfxn5, Cd248, Slc45a3, Ccdc38, Pik3r5, Ccdc34, Pabpn1, Bnip3l, Rcc2, Csnk2a2, Mog, Ndufb7, Spag16, Prex2, Mecr, Ovol1, Gfra4, Map1lc3b, Cnn2, Zfp472, Gas7, Nrcam, Ecscr,
Sim1, Gm11042, Zc3h10, Atp6v1d, Slc67a1, Slc25a40, Slc22a16, Wdr35, Uqcrc2, Ncaph, Gnl3, Dynll1, Thbs4, Rpl35a, Qrich2, Tbc1d24, Atp8b5, Mia, Dctn1, Slbp, Hsd3b7, Stat6, Rbl1, Toe1, Wnk1,
Muc21, Trim9, Abcf1, Lztfl1, Gypa, Rad23a, Vangl2, Srp68, Styx, Zdhhc6, Gng2, Eef2k, Agtpbp1, Emc8, Pfn1, Unc119, Rxfp1, Shisa6, Tmem145, Rapgef4, Ampd3, Tchp, Nabp2, Rnf146, Kras,
Mipep, Ppp1r14a, Nid1, Slc22a12, Hyi, Gpc3, Plekha8, Rbm47, Yae1d1, Marchf10, Nup62cl, Plk4, Rhd, St8sia2, P2rx5, Idi1, Zfand4, Rab5if, Them6, Apc2, Cerkl, Cd300lb, Ramp1, Lrrc46, Plce1,
Rnf115, Lin7a, Map2k5, Acat3, Man2c1, Atg14, G3bp2, Cyb561d2, Pigs, Gm21981, Gm28230, Lfng, Acan, Fasn, Prelid2, Fam124a, Rnf145, Gpat4, Man1a, Lrp1, Akr1b8, Stox2, Zfp599, Gm10699, Ptrhd1,
Polg2, Rpgrip1l, Cd55, Slc7a1, Ints3, Trim62, Rab32, Creb3, Dst, Itga10, Stxbp6, Rpl36, Cacna1c, Trnt1, Opa1, Ppp1r11, Rmnd1, Spag4, Khdrbs3, Nipsnap1, Polr1d, Elavl3, Preb, Osr1, Bnip2,
Arhgap33, Gpx1, Tmem158, Hnrnpab, Dusp8, Ikbkg, Fscn2, Zfp608, Tsen34, Ror1, Erfe, Grb10, Itih1, Exoc7, Tbc1d4, Polr2d, Mapk3, Smc2, Apon, Mta2, Triap1, Pcdhac2, Slit2, Tipin, Xtbd1,
Clcf1, Nkd1, Deptor, Mterf2, Ankrd29, Arb2a, Calhm5, Alx1, Tnfsf11, Vti1a, Rmnd5b, Acrbp, Zfp219, Atp8b2, Dnajc4, Gata3un, Raf1, Trim47, Lox, Trim58, Atp9b, Gpr183, Agpat1, Gm10295, Rab15,
Pwp1, Mycbp2, Nrxn1, Dok4, Pla2g4e, Vdac2, Dusp18, Scrt2, Aars1, Zfp994, Omp, Mrps22, H2ac15, Bmp8b, Phactr1, Papss1, Lingo2, Timeless, Cd276, Pnck, Sds, Tcf25, En1, Cdk2ap2, Tmc8,
L3mbtl3, Nol9, Akap8l, Hmgb2, Txlng, Prr14l, Asphd2, Mcoln3, Rps25, Fzd5, Gm26596, Ttc28, Zfp975, Kcnip4, Slc25a26, Zfp36, Apob, Pomc, Dok7, Slc15a2, Lpar5, Nr4a1, Ddhd2, Aatf, Aaas,
Shroom2, Ndufv3, Nox4, Ccni, Sort1, Cabp7, Clcn2, Gpr6, Celsr1, H2ac6, Ldhal6b, Ntpcr, Mms22l, Slc35e1, Camsap2, Pir, Bcl2l13, Sft2d2, Hand2, Rnaseh2a, Prr15, A730071L15Rik, Rnf123, Ephb2, Angptl4,
Vim, Rimklb, Polq, Mettl27, Pcbp2, Cbfb, Tecpr1, Krtcap2, Mrnip, Layn, Aunip, Cenps, Slc5a3, Banf1, Aldh1l1, Ccin, Plpp3, Frmd3, Mrpl37, Ajuba, Ggt6, Lamc2, Ablim3, Zfp268, Plec,
Usp25, Vps37c, Mapkapk5, Gpr137c, Acer3, Zfp27, Smarca4, Enox2, Ankrd65, Pip5k1b, Crocc, Kcnk18, Pcnx4, Hyal3, Rhbdd1, Tmem171, Pxmp2, Gm49342, Rangrf, Psma1, Jpt2, Eif3l, Fcgrt, Zmym5, 6430548M08Rik,
Rab6b, Cpeb1, Psmc1, Arrb1, Tti1, Camkk1, Smim22, Gpn3, Pcsk9, Ash1l, Fgf5, Pdcd10, Megf10, Eln, Cntd1, Pcdhga4, Fem1a, Dlg1, Traf6, Tdrd9, Psma8, Gstm1, Tnfrsf9, Chrm3, Tprg1l,
Nelfa, Etv6, Tram1l1, Il6, Nid2, Atl1, Aifm3, Edc3, Add1, Tspoap1, Prrt1, Rai2, Knstrn, Fnbp1l, Mapk11, Angptl2, Inpp5b, Il1rl1, Vax2, Plscr2, Jmjd8, Itga2b, Fcho2, Galc, Ppp2r3d,
Mov10l1, Akna, Paqr7, Rnf2, Eif3d, Fam161b, Vkorc1, Fam204a, Misfa, Cep112, H2-Ob, Katnip, Ckap4, Gatd3a, Figla, Insyn2a, Dnah7a, Cenpu, Epha4, Best1, Trim69, Maged1, Col8a1, Rsrc1, Cfap126,
Tcof1, Fam162a, Cplx3, Rnf144a, Trpm5, Gm8206, Gm3248, Setx, Gtf2ird1, Blzf1, Trim7, C1ql4, Calr, Il23a, Lrrn4cl, Hmga1, Gm10941, Mrps5, Kcnh3, Gfer, Tmem97, Rsph6a, Lrfn5, Amfr, Anxa1,
Exosc9, Styxl2, Bard1, Duoxa2, C2cd4c, Atp6v0d2, Fsip1, Pigp, Wnt11, Arhgef10, Gphn, Btrc, Tinagl1, Ifngr1, Pygo1, Ap3s1, Ppp1r14b, Cldn10, Ola1, Saxo5, Emp3, Tspan7, Stra8, Hnrnpc, Bend6,
Hmgn5, Clip1, Zbtb16, Apc, Snx33, Zfp212, Orc4, Hcrtr2, Rps6ka4, Lrrc3c, Pim3, Sh2d3c, Dimt1, Pom121l2, Adcy10, Itpkb, Synrg, Noc2l, Zfp998, Fam131c, 4930507D05Rik, Mrps11, Ccdc149, Kif5c, Gm10722,
Gm9925, Adam3, Actb, Pld3, Nfatc2, Zfp936, Usp8, Hyal2, Arhgap9, Kbtbd6, Stau2, Ppp2r2c, Xiap, Sptan1, Pcsk6, Adcy8, Sobp, Dffb, Catspere2, Tbl3, Nat10, Siglec1, Extl2, Celf6, Pmepa1,
Klf16, Myl3, Clec2d, Zbtb41, Hapln3, Spsb3, Smim8, Zc3h6, Syce2, Rxfp3, Rnmt, Racgap1, Acbd7, Stc1, Fstl4, Gga1, Acot1, Tm7sf2, Phlpp2, Rbm27, Wdr4, Atrip, Gm20547, Fbxl6, Rimkla,
Cep63, Cep162, Hmcn2, Six2, Hip1r, Pmpcb, Pxylp1, Nup205, Notch4, Spo11, Nlgn1, Mxd4, Fads1, Endod1, Myod1, Chn1, Vstm2l, Hbq1b, Ctnnb1, Clint1, Acin1, Cog7, Gm49948, F8a, Dpy19l1,
Angptl1, Nbl1, Hectd2, Chchd5, Asah1, Ano1, Vars2, Luzp2, Chst2, Stn1, Ntm, Kcnk10, Tmod4, Gnaz, Eif4enif1, Mro, Inpp5j, Slc15a4, Cmc2, Trip4, Col4a4, Jmy, Gm10720, Proser3, Scai,
Cdk5r1, Cox5b, Drc8, Irf4, Cldnd1, Phldb3, Phf23, Hdac9, Mydgf, Grk3, Oas2, Brd1, Cep85l, Lrrc27, Lamtor3, Trbv3, Amer3, Zfp263, Aldh1l2, Asap2, Psmd12, Dnaaf6, Syn3, Abhd17c, Fbxw10,
Tcerg1, Gaa, Fam78a, Snai2, Rfx4, Abca1, Hlcs, Bcl9, Fam50a, Mmab, Exoc6, Rbm6, Zfp451, Bri3bp, Agrp, Inka1, Dlg3, Slc66a2, Aldh3a1, Spef1, Tpm1, Npepps, Uxt, Tut7, Vwa3a,
Kif23, Yy2, Kif19a, Acd, Gtf3c4, Dnajc2, Fzd2, Cxcl11, Ap1b1, Fbxw11, Clk3, Ilkap, Lsp1, Vps36, Mgll, Diras1, Gnpat, Trim8, Dlx1, Ttll7, Sypl1, Trpc6, Plbd1, Ldlrad3, Samd4,
Htr4, Iqank1, Drc3, Cbx7, Srl, Ramacl, Pfas, Col26a1, Fbxo10, Fimp1, Arhgef12, Anapc11, Gpr21, Tmem52, Wdr48, Itpkc, Serinc4, Mpnd, Brk1, Ccdc74a, Zpbp2, Spata6, Cstad, Tmem214, Ino80e,
Ackr4, Vax1, Aig1, Fes, Ercc6l, Kif22, Gal3st3, Ccdc62, Coa6, Ccdc137, Prcd, Bex1, Aadat, Tubb3, Esrra, H2-T23, Lamb1, Bub1b, Tbata, Dnajc6, Srrm3, Gimap7, Vkorc1l1, Lrrc47, Immt,
Ifitm5, Zfp691, Rgs7, Magohb, Ankrd46, Ptk2b, Depdc1b, Cbarp, Gpr153, Wap, Mllt6, Slco4c1, Prss41, Fkbp10, Rab1b, Ddx56, Wdr13, Rrp8, Wnt5a, Sirt2, Fem1b, 1500011B03Rik, Sf3b2, Actn3, Nagpa,
Chst7, Mettl8, Decr2, Acaca, Nolc1, Lrrc58, Hsf2bp, Gipc2, Klk1, Hmgxb4, Prkch, Rhbdl3, Cuedc2, Abhd18, Zscan20, Acta2, Ptch2, Rbm46, Scrn1, Sh2b3, Tusc2, Lmbrd2, Dnah7c, P3h4, Tomm40,
Fbxl14, Garem2, Purg, Rapgefl1, Rps3, Grm1, Il15ra, Cnppd1, Tnfsf9, Zfp395, Lhx9, Ppargc1b, Pik3ip1, Socs3, 4930519G04Rik, Ppp6r1, Pla2g3, Xylt1, Vcp, Dzip1l, Uso1, Creld2, Spmip7, Gtf2b, Cenph,
Tuba1c, Kansl1, Nucb1, Cygb, Wfdc21, Ermp1, Heph, Tube1, Cds1, Habp2, Scnn1b, Tomm34, Dusp6, 2210016L21Rik, Cwc22, Strip1, Gtsf1, Pebp1, Rnf169, Pnpo, Heatr5a, Anp32e, Esco2, Gm20517, Lias
